abdominal 2 lateral transverse muscle cell
Drosophila melanogaster, FlyBase phenotype annotations (phenotypic class, or the anatomical structure affected)

Any muscle cell (FBbt:00005074) that is part of some abdominal 2 lateral transverse muscle (FBbt:00058536).

Identifier: FBbt:00000720
Synonyms: A2 LT cell
Parent terms: is a A1-7 lateral transverse muscle cell; is a abdominal 2 transverse muscle cell; part of abdominal 2 lateral transverse muscle
Child terms with annotated genes: abdominal 2 segment border muscle cell (5); muscle cell of abdominal 2 lateral transverse muscle 1 (4); muscle cell of abdominal 2 lateral transverse muscle 2 (4); muscle cell of abdominal 2 lateral transverse muscle 3 (5); muscle cell of abdominal 2 lateral transverse muscle 4 (2)

Genes whose perturbation gives this phenotype (1):
- Ubx (Ultrabithorax): Ubx<MX17> PMID:20038634

Further genes annotated to more specific terms (9):
- ap (apterous)
- Dr (Drop)
- drl (derailed)
- if (inflated)
- insc (inscuteable)
- mys (myospheroid)
- numb (numb)
- pon (partner of numb)
- Tig (Tiggrin)
